Porphyrin metabolism
Homo sapiens, miEAA, KEGG mature

microRNAs (541):
hsa-miR-186-3p hsa-miR-221-5p hsa-miR-510-5p hsa-miR-130b-5p hsa-miR-6747-5p hsa-miR-302a-3p hsa-miR-484 hsa-miR-423-3p hsa-miR-17-5p hsa-miR-3613-3p hsa-let-7c-5p hsa-miR-372-5p hsa-miR-511-3p hsa-miR-3148 hsa-miR-1252-3p hsa-miR-6781-3p hsa-miR-19b-1-5p hsa-miR-5583-5p hsa-miR-892a hsa-miR-6775-3p hsa-miR-6849-3p hsa-miR-141-5p hsa-miR-6804-3p hsa-miR-216a-5p hsa-miR-3714
hsa-miR-4297 hsa-miR-504-3p hsa-miR-371b-5p hsa-miR-597-5p hsa-miR-342-3p hsa-miR-371b-3p hsa-miR-663a hsa-miR-25-5p hsa-miR-4488 hsa-miR-196a-5p hsa-miR-4272 hsa-miR-6780a-5p hsa-miR-6516-5p hsa-miR-6890-3p hsa-miR-4635 hsa-miR-4726-3p hsa-miR-575 hsa-miR-507 hsa-miR-106b-5p hsa-miR-506-3p hsa-miR-522-3p hsa-miR-374b-3p hsa-miR-8062 hsa-miR-5001-5p hsa-miR-128-3p
hsa-miR-4721 hsa-miR-320a-3p hsa-miR-4472 hsa-miR-4480 hsa-miR-140-3p hsa-miR-4755-5p hsa-miR-7845-5p hsa-miR-92b-3p hsa-miR-6867-5p hsa-miR-6845-5p hsa-miR-155-5p hsa-miR-16-5p hsa-miR-4485-5p hsa-miR-130b-3p hsa-miR-1908-5p hsa-miR-519b-3p hsa-miR-6882-5p hsa-miR-32-5p hsa-miR-19b-2-5p hsa-miR-525-5p hsa-miR-513a-5p hsa-miR-6747-3p hsa-miR-5680 hsa-miR-764 hsa-miR-4762-5p
hsa-miR-92a-3p hsa-miR-6848-5p hsa-miR-1301-3p hsa-miR-6504-3p hsa-miR-376c-3p hsa-miR-195-5p hsa-miR-4498 hsa-miR-665 hsa-miR-4763-5p hsa-miR-320e hsa-miR-4789-5p hsa-let-7b-5p hsa-miR-1229-3p hsa-miR-545-5p hsa-miR-589-5p hsa-miR-33b-3p hsa-miR-5011-5p hsa-miR-6864-5p hsa-miR-557 hsa-miR-4697-5p hsa-miR-199a-3p hsa-miR-6843-3p hsa-miR-3680-3p hsa-miR-4448 hsa-miR-548c-3p
hsa-miR-4664-5p hsa-miR-3934-5p hsa-miR-30a-3p hsa-miR-373-3p hsa-miR-4524b-3p hsa-miR-4645-3p hsa-miR-513b-5p hsa-miR-211-5p hsa-miR-145-5p hsa-miR-6131 hsa-miR-100-5p hsa-miR-6508-5p hsa-miR-449b-3p hsa-miR-8068 hsa-miR-3689c hsa-miR-6821-3p hsa-miR-744-3p hsa-miR-940 hsa-miR-6884-3p hsa-miR-153-3p hsa-miR-6780b-5p hsa-miR-8066 hsa-miR-4458 hsa-miR-6831-3p hsa-miR-1224-3p
hsa-miR-3616-5p hsa-miR-6846-5p hsa-miR-455-3p hsa-miR-4688 hsa-miR-518f-5p hsa-miR-205-3p hsa-miR-500b-3p hsa-miR-127-5p hsa-miR-424-5p hsa-miR-369-3p hsa-miR-19a-5p hsa-miR-8063 hsa-miR-4738-3p hsa-miR-567 hsa-miR-937-3p hsa-miR-5001-3p hsa-miR-1323 hsa-miR-181c-5p hsa-miR-411-5p hsa-miR-760 hsa-miR-4643 hsa-miR-559 hsa-miR-432-3p hsa-miR-2113 hsa-miR-595
hsa-miR-373-5p hsa-miR-30c-5p hsa-miR-640 hsa-miR-4786-3p hsa-miR-370-5p hsa-miR-4284 hsa-miR-5092 hsa-miR-6866-5p hsa-miR-500a-3p hsa-miR-3689b-3p hsa-miR-3149 hsa-miR-361-5p hsa-miR-3179 hsa-miR-651-3p hsa-miR-6742-5p hsa-miR-4433a-3p hsa-miR-6073 hsa-miR-512-5p hsa-miR-7158-3p hsa-miR-526a-5p hsa-miR-489-3p hsa-miR-494-3p hsa-miR-4436b-5p hsa-miR-6749-3p hsa-miR-4281
hsa-miR-299-3p hsa-miR-2110 hsa-miR-124-3p hsa-miR-2681-5p hsa-miR-4262 hsa-miR-1248 hsa-miR-4443 hsa-miR-4753-3p hsa-miR-148b-3p hsa-miR-216b-5p hsa-miR-619-5p hsa-miR-6734-3p hsa-miR-650 hsa-miR-8070 hsa-miR-6817-3p hsa-miR-122-5p hsa-let-7a-5p hsa-miR-25-3p hsa-miR-6893-5p hsa-miR-6849-5p hsa-miR-6836-3p hsa-miR-573 hsa-miR-4764-5p hsa-miR-6506-5p hsa-miR-433-3p
hsa-miR-454-3p hsa-miR-6808-5p hsa-miR-29b-2-5p hsa-miR-3681-3p hsa-miR-3663-5p hsa-miR-3662 hsa-miR-668-3p hsa-miR-130a-3p hsa-miR-301a-3p hsa-miR-7110-3p hsa-miR-342-5p hsa-miR-5193 hsa-miR-519d-3p hsa-miR-873-3p hsa-miR-133a-3p hsa-miR-6080 hsa-miR-6790-3p hsa-miR-5006-3p hsa-miR-5692b hsa-miR-374a-5p hsa-miR-6878-3p hsa-miR-6787-3p hsa-miR-30b-3p hsa-miR-758-3p hsa-miR-199a-5p
hsa-miR-497-5p hsa-miR-7106-5p hsa-miR-150-5p hsa-miR-4524b-5p hsa-miR-1468-5p hsa-miR-6894-3p hsa-miR-519e-3p hsa-miR-508-5p hsa-miR-1307-3p hsa-miR-216a-3p hsa-miR-223-5p hsa-miR-193b-3p hsa-miR-568 hsa-miR-3667-3p hsa-miR-6737-5p hsa-miR-1304-3p hsa-miR-203a-3p hsa-let-7e-5p hsa-miR-148a-3p hsa-miR-30d-3p hsa-miR-660-3p hsa-miR-6741-3p hsa-miR-4257 hsa-miR-26b-5p hsa-miR-1208
hsa-miR-6856-5p hsa-miR-2682-3p hsa-miR-5698 hsa-miR-4670-3p hsa-miR-6848-3p hsa-miR-936 hsa-miR-3689a-3p hsa-miR-520c-3p hsa-miR-520d-3p hsa-miR-15b-5p hsa-miR-502-3p hsa-miR-592 hsa-miR-125b-5p hsa-miR-519a-3p hsa-miR-520d-5p hsa-miR-4506 hsa-miR-3180-5p hsa-miR-8056 hsa-miR-4524a-5p hsa-miR-5590-5p hsa-miR-718 hsa-miR-3152-5p hsa-miR-643 hsa-miR-143-5p hsa-miR-3666
hsa-miR-2392 hsa-miR-6890-5p hsa-miR-10b-5p hsa-miR-4726-5p hsa-miR-624-3p hsa-miR-302b-3p hsa-miR-766-3p hsa-miR-15a-5p hsa-miR-1180-5p hsa-miR-6512-3p hsa-miR-6880-3p hsa-miR-519d-5p hsa-miR-199b-3p hsa-miR-3910 hsa-miR-6785-5p hsa-miR-4716-5p hsa-miR-616-5p hsa-miR-5100 hsa-miR-125a-3p hsa-miR-6744-3p hsa-miR-6875-3p hsa-miR-1277-5p hsa-miR-509-3p hsa-miR-505-5p hsa-miR-192-5p
hsa-miR-4693-5p hsa-miR-4537 hsa-miR-523-5p hsa-miR-4772-3p hsa-miR-301b-3p hsa-miR-7976 hsa-miR-186-5p hsa-miR-4492 hsa-miR-331-3p hsa-miR-5088-3p hsa-miR-6509-3p hsa-miR-24-3p hsa-miR-152-3p hsa-miR-526b-5p hsa-miR-890 hsa-miR-30a-5p hsa-miR-362-3p hsa-miR-6507-3p hsa-miR-20b-5p hsa-miR-362-5p hsa-miR-620 hsa-miR-3680-5p hsa-miR-7156-5p hsa-miR-203b-3p hsa-miR-501-5p
hsa-miR-2052 hsa-miR-93-5p hsa-miR-4695-3p hsa-miR-4710 hsa-miR-199b-5p hsa-miR-3909 hsa-miR-3671 hsa-miR-30e-3p hsa-miR-5010-3p hsa-miR-5692c hsa-miR-377-5p hsa-miR-5582-3p hsa-miR-6826-3p hsa-miR-939-5p hsa-miR-7977 hsa-miR-520a-3p hsa-miR-5693 hsa-miR-129-5p hsa-miR-762 hsa-miR-5008-5p hsa-miR-4536-5p hsa-miR-8485 hsa-miR-3681-5p hsa-miR-181b-5p hsa-miR-1-3p
hsa-miR-6499-3p hsa-miR-6808-3p hsa-miR-6875-5p hsa-miR-1827 hsa-miR-515-3p hsa-miR-144-3p hsa-miR-524-5p hsa-miR-374b-5p hsa-miR-5189-3p hsa-miR-3135b hsa-miR-574-5p hsa-miR-7855-5p hsa-miR-520e-3p hsa-miR-6813-3p hsa-miR-190a-3p hsa-miR-500b-5p hsa-miR-377-3p hsa-miR-19b-3p hsa-miR-302d-3p hsa-miR-556-3p hsa-miR-6758-5p hsa-miR-4273 hsa-miR-7114-3p hsa-miR-19a-3p hsa-miR-372-3p
hsa-miR-4638-5p hsa-miR-218-5p hsa-miR-450b-5p hsa-miR-603 hsa-miR-541-5p hsa-miR-7515 hsa-miR-1291 hsa-miR-371a-5p hsa-miR-6720-5p hsa-miR-514b-3p hsa-miR-510-3p hsa-miR-222-3p hsa-miR-448 hsa-miR-7153-3p hsa-miR-548o-3p hsa-miR-149-3p hsa-miR-6086 hsa-miR-4668-5p hsa-miR-548u hsa-miR-7854-3p hsa-miR-378a-5p hsa-miR-3126-5p hsa-miR-4447 hsa-miR-4640-5p hsa-miR-2117
hsa-miR-3942-3p hsa-miR-4717-3p hsa-miR-212-5p hsa-miR-4267 hsa-miR-3130-3p hsa-miR-297 hsa-miR-4423-3p hsa-miR-4704-5p hsa-miR-6832-3p hsa-miR-627-3p hsa-miR-4430 hsa-miR-4295 hsa-miR-6756-3p hsa-miR-608 hsa-miR-6852-3p hsa-miR-4271 hsa-miR-548t-5p hsa-miR-503-5p hsa-miR-1252-5p hsa-miR-6823-5p hsa-miR-202-3p hsa-miR-4318 hsa-miR-548az-5p hsa-miR-204-5p hsa-miR-3138
hsa-let-7f-5p hsa-miR-4455 hsa-miR-181d-5p hsa-miR-522-5p hsa-miR-6762-5p hsa-let-7i-5p hsa-miR-302e hsa-miR-519a-5p hsa-miR-6778-3p hsa-miR-501-3p hsa-miR-6736-3p hsa-miR-142-3p hsa-miR-1911-3p hsa-miR-4477a hsa-miR-1193 hsa-miR-6883-5p hsa-miR-519c-3p hsa-miR-3609 hsa-miR-6779-5p hsa-miR-181a-5p hsa-miR-891a-3p hsa-miR-409-3p hsa-miR-5591-3p hsa-miR-302c-3p hsa-miR-6743-5p
hsa-miR-1343-5p hsa-miR-4728-5p hsa-miR-5088-5p hsa-miR-6873-3p hsa-miR-98-5p hsa-miR-335-5p hsa-miR-8073 hsa-miR-6501-5p hsa-miR-514a-3p hsa-miR-450a-2-3p hsa-miR-520a-5p hsa-miR-4446-5p hsa-miR-519c-5p hsa-miR-4446-3p hsa-miR-193b-5p hsa-miR-6792-3p hsa-miR-1287-3p hsa-miR-6799-5p hsa-miR-4698 hsa-miR-518d-5p hsa-let-7d-5p hsa-miR-935 hsa-miR-6819-5p hsa-miR-6787-5p hsa-miR-1237-5p
hsa-miR-3665 hsa-miR-3612 hsa-miR-4725-3p hsa-miR-4691-5p hsa-miR-578 hsa-miR-520b-3p hsa-miR-4736 hsa-miR-623 hsa-miR-548ah-5p hsa-miR-20a-5p hsa-miR-520c-5p hsa-miR-6857-5p hsa-miR-6827-5p hsa-miR-375-3p hsa-miR-181a-2-3p hsa-miR-6873-5p hsa-miR-3129-3p hsa-miR-101-3p hsa-miR-4778-3p hsa-miR-4639-5p hsa-miR-564 hsa-miR-5690 hsa-miR-4423-5p hsa-miR-216b-3p hsa-miR-1270
hsa-miR-6810-5p hsa-miR-646 hsa-miR-1234-3p hsa-miR-4500 hsa-miR-6763-5p hsa-let-7g-5p hsa-miR-518e-5p hsa-miR-1273h-5p hsa-miR-3129-5p hsa-miR-6838-5p hsa-miR-3941 hsa-miR-6812-3p hsa-miR-329-3p hsa-miR-5581-5p hsa-miR-3652 hsa-miR-3127-3p hsa-miR-6082 hsa-miR-7107-5p hsa-miR-4651 hsa-miR-371a-3p hsa-miR-519b-5p hsa-miR-6812-5p hsa-miR-658 hsa-miR-8067 hsa-miR-656-3p
hsa-miR-6869-5p hsa-miR-4740-3p hsa-miR-6855-5p hsa-miR-4282 hsa-miR-4757-5p hsa-miR-607 hsa-miR-4680-5p hsa-miR-5584-3p hsa-miR-4777-5p hsa-miR-3150a-3p hsa-miR-222-5p hsa-miR-4676-5p hsa-miR-3170 hsa-miR-3165 hsa-miR-3655 hsa-miR-7161-5p
